regulation of stress-activated MAPK cascade
Sus scrofa, Gene Ontology annotations

Any process that modulates the frequency, rate or extent of signal transduction mediated by the stress-activated MAPK cascade.

Identifier: GO:0032872
Synonyms: regulation of p38 MAPK signaling; regulation of p38 MAPK signalling; regulation of stress-activated MAPK signaling pathway; regulation of stress-activated MAPK signalling pathway; regulation of stress-activated MAPKKK cascade; regulation of stress-activated MAPKKK signaling pathway
Parent terms: is a regulation of MAPK cascade; is a regulation of stress-activated protein kinase signaling cascade
Regulates: regulates stress-activated MAPK cascade
Child terms with annotated genes: negative regulation of stress-activated MAPK cascade (4); positive regulation of stress-activated MAPK cascade (11)
Aspect: biological process
Evidence codes: IBA biological aspect of ancestor; IEA electronic annotation

Genes annotated directly (3):
- FAS (Fas cell surface death receptor): involved in, IBA; IEA
- MAP2K1 (mitogen-activated protein kinase kinase 1): involved in, IEA
- MAP2K2 (mitogen-activated protein kinase kinase 2): involved in, IEA

Further genes annotated to more specific terms (15):
- FOXO1 (forkhead box O1)
- FOXM1 (forkhead box M1)
- PDCD10 (programmed cell death 10)
- TGFB2 (transforming growth factor beta 2)
- SCIMP (SLP adaptor and CSK interacting membrane protein)
- TAOK3 (TAO kinase 3)
- KLHDC10 (kelch domain containing 10)
- SEMA4C (semaphorin 4C)
- IL26 (interleukin 26)
- TAOK1 (TAO kinase 1)
- MYC (MYC proto-oncogene, bHLH transcription factor)
- TAOK2 (TAO kinase 2)
- INAVA (innate immunity activator)
- MID1 (midline 1)
- PPIA (peptidylprolyl isomerase A)
